GO0045120 pronucleus
Homo sapiens, miEAA, miRWalk GO mature

microRNAs (44):
- hsa-miR-1226-3p
- hsa-miR-16-5p
- hsa-miR-98-5p
- hsa-miR-122-5p
- hsa-miR-217-5p
- hsa-miR-26a-5p
- hsa-miR-192-5p
- hsa-miR-193b-3p
- hsa-miR-615-3p
- hsa-miR-222-3p
- hsa-miR-138-5p
- hsa-miR-183-5p
- hsa-miR-331-3p
- hsa-miR-106b-5p
- hsa-miR-93-3p
- hsa-miR-30c-5p
- hsa-miR-214-3p
- hsa-miR-23b-3p
- hsa-miR-3620-3p
- hsa-miR-320a-3p
- hsa-miR-186-5p
- hsa-miR-373-3p
- hsa-miR-155-5p
- hsa-miR-181b-5p
- hsa-miR-375-3p
- hsa-miR-30d-5p
- hsa-miR-1-3p
- hsa-miR-124-3p
- hsa-let-7b-5p
- hsa-miR-484
- hsa-miR-215-5p
- hsa-miR-1303
- hsa-miR-25-3p
- hsa-let-7a-5p
- hsa-miR-29b-3p
- hsa-miR-93-5p
- hsa-miR-92b-3p
- hsa-miR-199a-5p
- hsa-miR-328-3p
- hsa-miR-877-5p
- hsa-miR-324-5p
- hsa-miR-877-3p
- hsa-miR-101-3p
- hsa-miR-26b-5p
